# GO0004035 alkaline phosphatase activity

Organism: Homo sapiens
Source: miEAA, miRWalk GO mature

microRNAs (4):
hsa-miR-145-5p, hsa-miR-148b-3p, hsa-miR-204-5p, hsa-miR-26b-5p
